# PMC5803214-41598 2018 20791 MOESM3 ESM.xlsx-HIV-2 Vs uninfectedControl down-Unnamed 4

Organism: Homo sapiens
Source: Enrichr library Rummagene signatures
Set type: gene sets mined from supplementary tables of open-access papers
Resource: https://rummagene.com/

Labelled down (13):
PLAU, PCDHA9, LYNX1, LYNX1-SLURP2, UBAP1, UROS, ELAVL4, BMP7, CHSY3, PCDHA7, HOXC10, FCER1A, MALL

Study: PMC5803214
